Organism: Schizosaccharomyces pombe
Source: PomBase single-locus phenotype annotations

Genes whose perturbation gives this phenotype (2):
- cdc20 (DNA polymerase epsilon catalytic subunit Cdc20): cdc20-AID (fusion_or_chimera, Knockdown, Chromatin immunoprecipitation experiment) PMID:22718908
- dpb2 (DNA polymerase epsilon catalytic subunit B Dpb2): dpb2-AID (fusion_or_chimera, Knockdown, Chromatin immunoprecipitation experiment) PMID:22718908

Further genes annotated to more specific terms (1):
- rif1 (telomere length regulator Rif1)

Phenotype: delayed onset of protein localization to chromatin at replication origin
A cell phenotype observed in the vegetative growth phase of the life cycle in which the localization of a protein to chromatin at replication origins begins later than normal.
Identifier: FYPO:0006734
Synonyms: delayed onset of protein localisation to chromatin at replication origin; delayed onset of protein localization to chromatin at replication origins during vegetative growth; delayed protein localization to chromatin at replication origin
Parent terms: is a abnormal protein localization to chromatin during vegetative growth
Child terms with annotated genes: delayed onset of protein localization to chromatin at early replication origin (1)
